Organism: Sus scrofa
Source: Gene Ontology annotations
Aspect: biological process
Evidence codes: ISS sequence or structural similarity

Genes annotated directly (1):
- VIP (vasoactive intestinal peptide): involved in, ISS

GO term: prolactin secretion
The regulated release of prolactin, a peptide hormone that stimulates lactation, from secretory granules in the anterior pituitary.
Identifier: GO:0070459
Parent terms: is a protein secretion; is a peptide hormone secretion
